Structure: Capp
Species: Caenorhabditis elegans
Database: Alliance of Genome Resources curated wild-type expression
Description: embryonic cell
Identifier: WBbt:0006098
Parent terms: is a embryonic cell

Genes expressed here (4):
- pal-1 (Homeobox protein pal-1): (Nematoda Life Stage, immunohistochemistry) PMID:11133155
- vab-7 (Homeobox protein vab-7): (Nematoda Life Stage, RNA in situ) PMID:8654927; (Nematoda Life Stage, in situ reporter) PMID:8654927
- hlh-2 (Helix-loop-helix protein hlh-2): (Nematoda Life Stage, immunohistochemistry) PMID:9187144
- hlh-1 (Myoblast determination protein 1 homolog): (Nematoda Life Stage, in situ reporter) PMID:18587405; (Nematoda Life Stage, immunohistochemistry) PMID:2175254
